microRNA set: GO0007215 glutamate receptor signaling pathway
Species: Mus musculus
Database: miEAA, miRWalk GO mature

microRNAs (7):
mmu-miR-124-3p, mmu-miR-136-5p, mmu-miR-15a-5p, mmu-miR-181a-5p, mmu-miR-190a-5p, mmu-miR-24-3p, mmu-miR-26a-5p
